Organism: Homo sapiens
Source: Probes & Drugs

Targets (5):
- AMPC: biochemical pActivity 5.85
- RORC (RAR related orphan receptor C): biochemical pActivity 5.4
- ALDH1A1 (aldehyde dehydrogenase 1 family member A1): biochemical pActivity 4.75
- GAA (alpha glucosidase): biochemical pActivity 4.55
- PTPN11 (protein tyrosine phosphatase non-receptor type 11): biochemical pActivity 6.05

Compound: PD227356
